GO term: beta-galactoside alpha-2,6-sialyltransferase activity
Species: Gallus gallus
Database: Gene Ontology annotations
Description: Catalysis of the reaction: CMP-N-acetylneuraminate + beta-D-galactoside = N-acetyl-alpha-neuraminyl-(2->6)-beta-D-galactosyl derivative + CMP + H+.
Identifier: GO:0003835
Synonyms: beta-galactosamide alpha-2,6-sialyltransferase activity; beta-galactoside alpha-(2,6)-sialyltransferase
Parent terms: is a sialyltransferase activity
Aspect: molecular function
Evidence codes: EXP inferred from experiment; IBA biological aspect of ancestor; IEA electronic annotation; ISS sequence or structural similarity

Genes annotated directly (2):
- ST6GAL2 (ST6 beta-galactoside alpha-2,6-sialyltransferase 2): enables, IEA; IBA
- ST6GAL1 (ST6 beta-galactoside alpha-2,6-sialyltransferase 1): enables, EXP PMID:8307003; IEA; IBA; ISS
